PMC3269678 F2
Homo sapiens, Enrichr library PFOCR Pathways 2023

Study: PMC3269678
Set type: genes read from a pathway figure of a published paper
Resource: https://pfocr.wikipathways.org/

Genes (10):
MMP1, SRF, MMP2, MAF, ELK1, MMP1A, RELA, MMP3, ATF2, KEAP1
